Gene set: 1-O-phosphono-D-glucopyranose (HMDB01586)
Species: Homo sapiens
Database: Enrichr library HMDB Metabolites
Set type: enzymes and proteins linked to a metabolite
Resource: http://www.hmdb.ca/downloads

Genes (12):
NUDT14 ENPP3 PGM3 UGP2 PGM2 PGM2L1 PYGM ENPP1 GALT PYGB PGM1 PYGL
